Set: T-Lymphocytopenia
Species: Homo sapiens
Database: Harmonizome dataset DisGeNET Gene-Disease Associations
Link: https://www.disgenet.org/browser/0/1/0/C2931322
Set type: disease
Association: gene-disease associations curated from genetic association studies
Measurement: genetic association by data aggregation from genome-wide association and other genetic association studies

Genes (17):
- ACP5 (acid phosphatase 5, tartrate resistant)
- ADA (adenosine deaminase)
- CD247 (CD247 molecule)
- DNMT3B (DNA methyltransferase 3 beta)
- DOCK8 (dedicator of cytokinesis 8)
- FOXN1 (forkhead box N1)
- IL2RA (interleukin 2 receptor subunit alpha)
- IL7R (interleukin 7 receptor)
- JAK3 (Janus kinase 3)
- NBN (nibrin)
- NHEJ1 (non-homologous end joining factor 1)
- PIK3CD (phosphatidylinositol-4,5-bisphosphate 3-kinase catalytic subunit delta)
- PTPRC (protein tyrosine phosphatase receptor type C)
- RAG1 (recombination activating 1)
- RAG2 (recombination activating 2)
- SP110 (SP110 nuclear body protein)
- STAT5B (signal transducer and activator of transcription 5B)
